Factor: Hnf4 (Hepatocyte nuclear factor 4)
Species: Drosophila melanogaster
Database: GTRD 18.06
Method: at least one ChIP-seq meta-cluster of the factor in the promoter, -1000 to +100 bp from the transcription start site

Bound genes (1503):
CG1812, Pepck1, CG8132, CG30411, Vps50, RpL36, fng, mRpS18B, CG15082, CG45087, tRNA:His-GTG-1-3, CG9706, CG5254, RpS10b, CG33116, Rrp6, CG11180, RhoGAP19D, CG5835, melt, lncRNA:CR45595, CG11247, MYPT-75D, lncRNA:CR44805, Coq3,
CG13921, lncRNA:CR45668, Syx1A, asRNA:CR45134, lin-52, ND-ASHI, CG2816, snoRNA:Psi18S-1295, klar, Fer1HCH, CG17233, snoRNA:Psi28S-2996, p38b, conv, tRNA:Gln-TTG-1-3, CG33493, Sfp26Ad, ci, Nepl20, Psa, lncRNA:CR44526, PlexA, SMC6, Ada3, snoRNA:hts-a,
Jwa, CG6833, RpS28b, Sk2, CG2493, VhaM9.7-c, FBgn0053199, Mcad, lncRNA:CR42794, SKIP, Mtl, Hsepi, CG3437, lncRNA:CR32660, Ndf, Galphaq, blw, Hem, Tmem18, RpL17, SelG, CG8490, colt, Mfe2, lncRNA:CR46006,
Ugalt, chn, Keap1, fray, rdgC, Ns2, CG10600, RluA-1, asRNA:CR43957, Rab39, gish, scaRNA:MeU5-C46, Polr2B, CG31807, CG7744, Apoltp, SMC2, orb2, CG32369, CG44569, Snapin, prel, tral, lncRNA:TS2, CG33995,
Kua, CG34227, CG2921, CG13933, Usp12-46, CG13689, tai, Reg-5, mRpL54, CG13085, CG2993, betaTub56D, CG15097, lncRNA:CR44149, Ptp99A, CG15337, CstF64, CG5953, lncRNA:CR44619, CG13850, siz, Smyd3, Tollo, Pdrg1, CG5946,
Kif3C, Mvb12, snoRNA:Or-aca4, IntS6, mir-14, snoRNA:Or-CD11b, RhoGAP93B, px, CG3281, hdly, mfr, cold, CG16812, lncRNA:CR44285, loj, PIG-A, Bulli, Gas41, Muted, RpL35, lncRNA:CR45660, CG1943, CG7328, CG7120, Srp68,
CG7789, Trmt6, Rbsn-5, Polr2H, CG4174, CG4022, dup, CalpA, Spn88Eb, lncRNA:CR45643, kel, CG34140, mTor, CG3625, yem, Ac78C, CG6028, CG7183, CG5096, tRNA:Tyr-GTA-1-8, Ino80, Amun, Pdss2, ben, egl,
wdp, CG7627, ND-MNLL, CG14971, Boot, CG13101, CG32259, Nhe3, Herc4, Fkbp14, Kal1, Spc25, bves, pre-mod(mdg4)-AB, CAH3, CG10747, CG7083, BEAF-32, jigr1, CG4408, rdog, CG11583, Strip, RpLP0, MICAL-like,
tRNA:Asp-GTC-1-4, Atg17, eIF2Bbeta, CG10098, snRNP-U1-C, grp, CG5180, zf30C, Dci, Clc, CG16721, CG3603, CG11964, CG10467, CG4968, Glg1, Tak1, CG18622, Alp12, unc-5, Rcd4, lncRNA:CR44605, chif, Tmem63, scaRNA:MeU1b-A234,
Kap-alpha3, barc, Osi24, GstT4, mtSSB, CG11597, CG3919, Spred, P5cr-2, Aef1, Glyp, Rad60, Tango2, CG6428, SamDC, fw, Syx4, Dph1, snRNA:U5:63BC, CG12643, Gmd, Msp300, CG1835, POSH, lncRNA:CR43651,
Mrp5, CG4586, CG2200, tRNA:Pro-CGG-2-3, CG44001, CG1208, RpS20, CG12935, lncRNA:CR45618, Slu7, CG1635, lncRNA:CR43654, Ziz, CROT, lncRNA:CR45321, Gmppa, CG32767, Ipk2, fws, Syx16, FBgn0086047, CG30122, Swt1, eRF1, CG15653,
CG14629, Reps, CG11857, pins, lncRNA:CR44503, SerRS, HINT1, aru, Hsp27, Dph4, lncRNA:Hsromega, sti, sloth1, CG7408, dac, lncRNA:CR43144, CLIP-190, E(z), Su(P), CG7071, tRNA:Tyr-GTA-1-7, FBgn0037636, MED17, lncRNA:CR43611, Lap1,
Alg3, CG1907, spn-A, nsl1, CG18476, CG15111, Jheh1, lncRNA:CR45221, CG7943, IntS9, CG9427, Cap-D2, CG45065, Setd3, lncRNA:CR45168, CG18418, kek4, bbx, lncRNA:CR45754, Xe7, CG14664, ey, CG32856, l(3)L1231, Lpin,
pre-mod(mdg4)-V, CG12325, lncRNA:marge, Mppe, tRNA:Glu-TTC-1-4, MFS10, Atet, CG15771, CG9147, Grx5, Spn77Ba, CG13185, CG8188, SpdS, Toll-7, aPKC, Lip4, Hmu, anchor, IleRS, CG46339, Deaf1, ND-42, CG3609, shn,
Liprin-beta, CG3434, Bdp1, prtp, Gp93, lncRNA:CR44830, CG4101, CG10338, pre-mod(mdg4)-C, FBgn0035987, dgrn, tRNA:Thr-AGT-1-4, tRNA:Met-CAT-1-1, CG15701, Agpat2, tRNA:Glu-CTC-3-1, Seipin, CG17129, or, CG14610, gukh, mrt, yuri, smp-30, cuff,
Eogt, CG42353, nej, sau, RpL23, Rdh1, X11L, CG17075, stwl, CG7747, CG3902, SAK, CG15118, SsRbeta, CG8389, Nacalpha, Vha68-1, Gtpx, CG34280, CG11267, lncRNA:CR44713, CG9948, CG32243, su(w[a]), PGAP3,
tRNA:Ser-CGA-1-4, CG42380, Sema5c, lncRNA:CR44091, lncRNA:CR44895, hpo, Hsp83, Lon, CG9003, amon, Ppcs, ZnT63C, lncRNA:CR31840, kuz, Rnp4F, Sik3, CG7950, CG4860, Reck, InR, Sptz, hppy, capu, Sfxn1-3, CG31381,
ND-75, CG7841, Ercc1, Trf4-1, CG7988, CG13390, btsz, Rrp40, RpL10Ab, Pgm1, csw, Pgant5, t-cup, Vha100-2, eEF2, Argk1, slmb, p24-1, Acadvl, CG32264, l(3)psg2, CG6565, CG17982, asRNA:CR43875, cm,
snRNA:U6:96Ac, Fibp, mtgo, Inx7, NC2alpha, tamo, EloA, Rab5, GluProRS, orb, CG8420, HemK2, CG15120, Flo2, pod1, CG6006, CG12868, lncRNA:CR44331, snoRNA:Me28S-A982a, Mkp, FBgn0026370, Nepl19, dnr1, Act5C, CG31431,
snoRNA:Psi28S-1232, DhpD, RpL37-1, Irbp18, CG1662, Brf, fz3, lncRNA:CR42657, CG1275, tRNA:His-GTG-1-2, lncRNA:CR31044, Kpc1, Cht8, gammaTub23C, Krn, CG10602, ifc, Pld3, CR43727, Su(H), bowl, Ubi-p63E, CG11892, AMPdeam, CG11444,
RpS6, PolA1, Wdr62, sut1, CG7737, tank, brm, Tom7, HPS1, CG44000, mRpL23, larp, FBgn0265180, Dsp1, Atg18a, PIG-F, CG10802, Mks1, FBgn0014002, Smg5, Btk, RpS27A, CG4558, Ldh, CG7379,
Cyp6u1, pre-mod(mdg4)-Y, pnt, CG42381, CG1316, Zdhhc8, mdy, CG2930, Efa6, mam, Bcat, CG13197, CG8079, CG10068, Chro, Ype, Wdr92, CG45086, CG18278, Sox14, lncRNA:CR44741, RapGAP1, Dus2, CR42875, Lamtor3,
CG31145, mal, tRNA:Gln-TTG-1-2, mRpS10, Z600, Coq7, AnxB10, btn, CG31957, CG10681, bcn92, lace, bark, CG2211, CG6928, sktl, RhoGDI, myd, osp, CG32115, CG11357, aay, CG34056, RhoGAP71E, cnc,
CG5853, CG10026, Spase22-23, sdt, Ski6, Ufd4, snoRNA:Or-aca2, Xbp1, Mef2, l(2)37Bb, IntS10, snoRNA:Psi18S-176, CG18659, cana, CG10621, FBgn0259704, mthl14, Mtch, jing, MESK2, Ppt1, Dpit47, alphaCOP, Pde11, CG6966,
trol, CG10353, Elp5, CG2004, CG10077, for, Rtel1, tth, pre-mod(mdg4)-AE, Rme-8, CG10628, Ucp4A, C1GalTA, CG6656, SkpA, CG17271, Pal1, arr, GNBP3, CG31855, Ilp6, lncRNA:CR44440, CG8320, Ip6k, CG42699,
Ppa, CG7484, RpS14b, Spag1, snoRNA:Psi28S-3342, Cnep1r2, Fbp1, CSN3, CG42512, CG3009, Atg9, Echs1, sturkopf, mRpL10, CG15784, GlcAT-S, mamo, Sarm, CG45092, MED4, Spn42Dc, CG8319, CG34195, PAN3, Rrp1,
asRNA:CR44512, FBgn0259234, CG15916, Best2, CG13097, asRNA:CR45682, Sec61alpha, nxf2, vers, Lk6, RecQ5, asRNA:CR45827, Polr3H, lncRNA:CR43857, Ogg1, FBgn0028336, Prx2, CG6398, GstT3, psq, CG8841, CG8531, asRNA:CR44367, CR15345, Hmbs,
pre-mod(mdg4)-U, CG11710, sds22, CG3104, D19B, Msr-110, SCOT, Snx27, ND-24, CG10694, CG32017, CG31635, lncRNA:CR45805, Moca-cyp, CG1965, CG1632, wdb, l(2)gd1, skd, cact, CG14968, sloth2, snama, corolla, Mybbp1A,
MSBP, RpS27, CG1227, CG13585, St2, Pex10, tmod, eEF1gamma, Best1, CG5823, bcd, DIP1, Snoo, MEP-1, Uhg4, AnxB11, Nup37, CG9399, Rs1, pds5, CG9471, Fhos, Acox57D-d, E(spl)mdelta-HLH, Arp53D,
CG45089, CG31638, CG18480, ttv, lncRNA:CR45234, TAF1C-like, Hr96, pnut, CG42748, crp, CG7632, CG8892, SMC1, CG6511, CG1602, ver, Hsdl2, FBgn0263039, Mal-A5, jar, Cnx99A, Ubc6, CG7029, goe, Gcn5,
Fancm, Ptpmeg2, CalpB, CG5555, CG9004, CG32176, Shc, Nup35, CG7668, Hayan, asRNA:CR45908, CG15747, RIOK1, Sptr, Phs, ERR, Acat1, Charon, Mfap1, Mau2, CG6415, CG42245, FBgn0032361, Ctl2, CG17778,
lncRNA:CR44762, Rack1, dikar, mir-4975, RhoGAP16F, 140up, Ip259, CG6908, lncRNA:CR43716, CG10962, mdu, Mad, Smn, Sin3A, snRNA:U4:39B, PIG-M, org-1, GAPcenA, Abl, RasGAP1, Drp1, CG31650, msi, fs(1)h, Clic,
betaggt-I, lncRNA:CR44723, CG12316, CG32022, garz, CG30010, lncRNA:CR45036, wac, jbug, peng, CG5535, RpL5, bigmax, tsu, HERC2, CG3349, Hph, BubR1, CG13955, CG13896, CG5910, CG4049, RpL32, CG5390, CG43295,
Arl1, CG9265, frc, CG6204, tyn, Gpat4, CG34348, CR33222, Ir60e, lncRNA:CR44763, Helz, Alh, CG8004, stg, tRNA:Trp-CCA-2-2, CG7694, FAM21, CG43658, CG9021, CG4338, CG9981, pdgy, Mtpbeta, Fbxl4, Tcs5,
SCCRO4, CenG1A, CG14079, beta-Man, Ank2, CG42327, tin, CG14434, Rbf2, gw, CG31523, p115, Trp1, FBgn0033356, Mon1, mol, tRNA:Leu-CAA-2-2, Fer2LCH, mlt, CG7006, simj, NK7.1, RpS21, Tl, Regnase-1,
CG10147, REPTOR, papi, CG17574, CG14258, shot, mys, CG31789, Ctf4, MAPk-Ak2, RpL27, Tusp, Atat, Rhp, CG8306, FBgn0265191, Aptx, lncRNA:CR45463, l(2)k09913, BCL7-like, Zfrp8, Agps, l(2)34Fd, CG3588, chas,
wal, ninaG, PlexB, Pi3K21B, FBgn0259700, aralar1, MED7, CG17896, GrlHz, CG2145, Sk1, chk, Hmt4-20, CG12929, mars, asRNA:CR43257, pre-mod(mdg4)-AD, CG2246, robo2, Hexo2, CG2656, Mtap, CG31279, CG34126, Claspin,
scat, UbcE2M, CG9737, Ndfip, CG13380, CG7394, r2d2, Fam92, Cdk12, elgi, CG2698, sug, brwl, CG32137, row, tutl, FBgn0037010, CG7536, pic, CG42379, mir-4981, Gapdh2, CG7342, 14-3-3zeta, lncRNA:CR43399,
CG9636, asRNA:CR44031, CG12942, snoRNA:Psi28S-2949, CG7182, Mapmodulin, CG8067, lncRNA:CR43126, CG10555, RpL31, Pop2, Idh, lncRNA:CR32636, CG14882, Fatp1, CG2258, Etfb, EMC4, bbg, rgn, lncRNA:CR43963, Rsbp15, CG7675, CG31808, CG33792,
Sema1a, PolD2, CG5131, Sc2, CG45544, Hacd2, CG5515, tRNA:Ala-TGC-1-1, CG18749, DPCoAC, CG5828, RnrS, alien, Vinc, Fur1, CG10336, Icmt, puc, asRNA:CR43470, EMC2B, CG45064, cag, Trpm, twz, ome,
snoRNA:Or-aca5, HEATR2, par-6, CG7806, CG15387, eIF4EHP, Sec20, E(bx), Hacl, CG43293, PTPMT1, GstT1, fliI, CG8100, Ccz1, tty, RanGAP, Vps15, CG13088, Rif1, Meltrin, DUBAI, Rpp14a, Prestin, Dhps,
CG9522, snoRNA:Psi28S-2562, aus, CG7099, Rev1, CG31778, Uba2, CG5757, CG13671, CHES-1-like, CG3744, Tnpo-SR, GstE13, muskelin, lqfR, CG18549, chb, Fem-1, yin, CG4927, sdk, JIL-1, imd, yki, CG30373,
GstE12, sea, Rab18, ttk, CG10286, tRNA:Gln-TTG-2-1, Kap3, mRpS2, Drip, dlp, Treh, snoRNA:Or-CD11a, Pits, CIA30, bys, LpR1, snoRNA:Psi18S-1347a, CG8665, CG42260, lncRNA:CR44222, CG11858, ntc, jvl, CG4645, PAPLA1,
Dp1, Vps60, cnir, bic, Taf2, Ugt36D1, lncRNA:CR45650, Top1, RpS2, CG31224, GEFmeso, Gs2, mts, Dtwd2, CG1785, Tob, sick, htk, ckn, CG11089, asRNA:CR46145, fkh, CG15390, Ten-a, WASp,
Gpdh1, CG5973, CG17260, CG34213, LTV1, Gmap, Lrr47, CG33331, mRpL24, CG14818, beta-PheRS, Hydr1, snoRNA:185, Tip60, gro, lncRNA:CR45906, lncRNA:CR34335, CPT2, grsm, lncRNA:CR45355, TBC1d7, Rpn3, CG9921, Dysb, CG2003,
CG8353, Gprk2, KrT95D, ACOX1, Atg2, cue, Hex-A, Spn42Db, ph-d, CG8036, CG43783, MFS18, l(2)k01209, Mob2, Ufsp1, CIAPIN1, FBgn0031842, AP-1sigma, lncRNA:CR43130, SLIRP2, Mnat9, Epg5, B4, Acsf2, Phyhd1,
CG5335, Gfat2, Naxd, dnc, ND-13B, Taf8, CG17221, CG32512, Hsp68, CG43121, Utx, CG42542, TRAM, CG9586, CG14100, Myo95E, jagn, alphaSnap, CG9641, PIG-G, asRNA:CR42254, Unr, FBgn0086031, asRNA:CR44179, Svil,
DNaseII, CG5793, uno, Mettl2, SNF4Agamma, alc, kuk, lncRNA:CR44758, Cht11, CG42694, FBgn0285962, CG44838, Hsc70-5, Lmpt, PolE1, Atf3, DIP2, eIF1, l(3)72Dn, Tmx3, CG6550, Doa, RpS15Aa, trn, GlcT,
RpL26, Mec2, Fbw5, CG12093, CG17834, CG13631, CG9815, APP-BP1, CG33722, CG5151, Try29F, CG33332, Chd64, Hsc70-3, RpS15, Sugb, Ids, Oatp30B, CG14483, CG7810, sgg, Karl, CG7656, SA1, Pep,
mRpL20, CG14762, cora, aurA, Tsp3A, lncRNA:CR45721, Pdk1, ds, CG11151, Eip74EF, mask, tyf, CG7369, CG12343, Nubp2, PNPase, bru2, FBgn0052226, Zasp52, snoRNA:Or-CD11c, Ent2, RpLP0-like, CG1105, Eno, Hpf1,
Csl4, bun, Hrd3, Inx2, lncRNA:CR44092, CG11342, Cox17, CG34228, Pex11ab, sm, cmet, MRP, lncRNA:CR30055, Sesn, egr, CG42724, CheA56a, lute, CG13919, Cchl, Cds, Neb-cGP, Or9a, CG3792, CG13501,
GILT2, asRNA:CR45481, CG3961, lncRNA:CR43928, CG4497, nrv1, CG8788, CG13018, lncRNA:CR45808, Ciao1, Pdp, CG33169, be, CG1607, MESR4, Son, CG10413, Brms1, Adck1, Top2, Nct, Phf5a, CG5114, CG10383, EMC6,
MED27, CG8034, Coa8, Dys, Phf7, snRNA:U1:95Ca, CG2608, CG5611, nebu, Pgk, CG10165, CG13204, Herp, Cipc, ZnT77C, Kdsr, Idh3g, CG44774, Cp190, CG13531, msl-1, mRpL41, Ttc19, dsd, CG9008,
CG10660, CG14965, lncRNA:CR44712, Mo25, Idh3b, ph-p, RpL28, CG32573, Bgb, Usp30, CG3165, snoRNA:Psi18S-920, CG18661, lncRNA:CR43837, GCS2beta, M6, Pyroxd1, slv, CG12567, Arl5, CG5934, CG3552, P5CDh1, prage, tRNA:Val-AAC-2-1,
sbb, lncRNA:CR45568, MED30, pre-mod(mdg4)-E, elm, lncRNA:CR43717, l(3)mbt, JMJD6, CG13016, sp3, lncRNA:CR33218, Tsp42El, Pgant9, Stt3A, CG12194, CG4887, Sod2, SCaMC, Art3, CG3253, Pgm2a, loco, Rbbp5, Hs2st, knk,
Calr, CG8142, PGRP-LF, Sodh2, CG12877, l(3)04053, CG7685, Mkk4, milt, Tsp66E, Cyp310a1, CG8372, CG33170, sol, Ufc1, Ttc1, hts, Pih1D1, FBgn0036999, CG15237, CG4496, RpS3A, CG7130, spri, hang,
rut, lncRNA:CR43287, HmgZ, magu, mfrn, CG7565, C3G, l(1)G0320, lncRNA:CR44536, Gp150, CG18428, Pax, Prx4, CG10898, shep, RpL34b, CG2604, CG11456, CG7966, smg, Enoph, CG12744, fbp, Cht7, Cyp9c1,
hid, CG42382, CG11899, swa, CG4743, CG31174, CG12099, CG1142, CG12321, CG1827, CG3788, CG5758, CG13392, Pkc98E, mRpS23, pkaap, Ing5, ced-6, CG11309, FBgn0259705, Acn, Bub3, CG34231, CG32590, Shrm,
CG7639, CG5098, Src64B, CkIalpha, CG1792, Nup93-1, CHMP2B, CG10638, Cap-H2, Coq4, pix, Vps36, Kank, CG15822, CG17294, phr6-4, sgll, CG1888, rumi, CBP, Dus3, Ssl1, CG10804, PIG-U, Mpv17,
CG8360, nkd, Daxx, mrj, moody, E23, Tina-1, FASN1, FucTB, tRNA:Val-AAC-2-2, snoRNA:Me28S-G3255a, pre-mod(mdg4)-X, Vps33B, RpL18A, Nup160, Ubr3, CG5966, Cdc16, CG31038, pre-mod(mdg4)-W, Gip, Kmn2, Fas2, CG10958, CG44286,
CG7601, CG17726, sw
